Organism: Homo sapiens
Source: Harmonizome dataset GO Cellular Component Annotations 2015
Set type: cellular component

Genes (1):
RPS3

Gene list: nf-kappab complex
A protein complex that consists of a homo- or heterodimer of members of a family of structurally related proteins that contain a conserved N-terminal region called the Rel homology domain (RHD). In the nucleus, NF-kappaB complexes act as transcription factors. In unstimulated cells, NF-kappaB dimers are sequestered in the cytoplasm by IkappaB monomers; signals that induce NF-kappaB activity cause degradation of IkappaB, allowing NF-kappaB dimers to translocate to the nucleus and induce gene expression. (Gene Ontology, GO_0071159)
Link: http://amigo.geneontology.org/amigo/term/GO:0071159
